Organism: Homo sapiens
Source: Harmonizome dataset Reactome Pathways 2024
Set type: pathway
Association: protein-pathway associations from curated pathways
Measurement: association by literature curation

Genes (204):
CHRNA9, PICK1, ADCY2, LIN7A, CHRNA3, TUBA8, PRKX, GRIK2, GABBR2, GRIN2B, TUBB4B, PRKAB1, KCNJ6, LIN7C, TUBB8, DLG1, NCALD, GNG10, PLCB3, KCNJ4, GABRR1, ADCY9, PRKAG3, TUBA3C, GABBR1,
TUBA1B, GNGT1, GRIK5, CAMK2A, CAMK2B, AP2S1, TUBA4B, TUBB1, GRIN3B, CALM1, ADCY8, NSF, KCNJ9, TUBAL3, ADCY4, GABRA5, CAMK2G, GABRB2, KRAS, GABRA2, GLRB, ADCY7, PLCB1, CHRNG, GLRA2,
DLG3, PRKAR1B, PRKAB2, GNG2, GRIP2, LIN7B, PRKAR1A, ADCY5, NBEA, GABRR3, GIT1, TUBA3E, AP2B1, GABRB3, GNG12, GNG4, CHRNB4, GNAI2, KCNJ3, RPS6KA3, GNB3, GRIA4, TSPAN7, CREB1, AP2M1,
TUBA1A, GNG7, AKAP5, LRRC7, PPM1E, GNG8, GNAI3, TUBB6, PRKACA, PRKCA, PRKAA2, GNG13, GNG5, NPTN, ADCY3, GRIN1, NRAS, GRIP1, PRKCG, GRIN3A, GNB4, PRKAR2A, CHRNB2, ADCY6, PLCB2,
KIF17, CAMK4, DLG4, GRIA1, GRIN2C, HTR3E, APBA1, HTR3A, TUBB2B, GRIN2A, CHRNA2, CHRNA6, GABRG3, PRKAR2B, CACNG2, ARHGEF7, PRKAG1, GNG11, PRKACB, KCNJ16, CASK, HTR3C, KCNJ15, RPS6KA2, CAMKK1,
RAC1, PDPK1, GNG3, GRIK4, DLG2, GABRQ, GABRA3, MYO6, TUBB8B, HRAS, GABRR2, CHRNB3, MDM2, CHRNA4, MAPK1, HTR3B, KCNJ5, CACNG3, KCNJ10, MAPK3, RASGRF2, CHRNA5, ERBB4, CACNG8, GNB5,
NEFL, ADCY1, GRIA2, GRIA3, RASGRF1, CHRNA1, GNGT2, SRC, AP2A1, TUBB4A, GNAL, KCNJ12, CHRND, CAMK1, GLRA3, CAMKK2, PRKACG, GABRG2, GNB2, MAPT, TUBA1C, NRG1, GRIK3, HTR3D, RPS6KA6,
KPNA2, CHRNE, PRKAA1, GNAT3, PRKCB, CAMK2D, CHRNA7, CACNG4, TUBB2A, GRIN2D, GABRB1, GABRA1, TUBA4A, AP2A2, TUBB3, ACTN2, GNB1, GRIK1, EPB41L1, GABRA6, PPM1F, KCNJ2, GLRA1, GABRA4, RPS6KA1,
GNAI1, ARHGEF9, PRKAG2, NRGN

Gene list: Neurotransmitter receptors and postsynaptic signal transmission
Link: https://reactome.org/PathwayBrowser/#/R-HSA-112314
